hsa-miR-4301
Homo sapiens, Harmonizome dataset TargetScan Predicted Nonconserved microRNA Targets

Link: http://www.targetscan.org/cgi-bin/targetscan/vert_70/targetscan.cgi?mirg=hsa-miR-4301
Set type: microRNA
Association: target gene-microRNA associations predicted using nonconserved miRNA seed sequences
Measurement: association by computational motif search

Genes (347):
PFKM, DCTN5, CAPRIN2, PCDH15, ZBTB33, DYNLT5, MED28, CENPP, EFS, WDR82, GMNC, RNF11, TSEN15, MIA2, SLC16A12, CENPH, AP4S1, LOC401052, IL17RD, PEX11A, TSPAN31, SRXN1, GPSM2, YRDC, TMEM132B,
TPK1, MOCS2, LONP2, AGBL3, KLHL12, SLC10A2, IL23A, CXCL3, C12orf75, ACP2, PRKCI, EGLN1, VPS13C, GCNT1, VAMP4, GPR63, TRAPPC6B, NUDT15, XKR4, PRELID2, ZNF648, CST9, INSC, TACR2, SH3D19,
SAMD12, UBR2, CCDC102B, ERP29, CNOT7, CPM, ZCCHC12, LEPR, ATP6V1H, CRCP, SIX1, ARHGEF38, TUFM, TC2N, NCAPG, SEC63, ZNF841, SLC7A2, TMEM97, TMEM182, STRIP2, SPRR2G, PPFIA1, GNPNAT1, TMTC2,
BRI3BP, ZNF695, CLMP, TMPRSS11A, POLR1B, SLC39A6, BICD2, AGPAT4, SH3GLB1, CNIH1, CYP1A2, RASGRP1, ZNF549, SLC35B4, SMAP2, ZFAND2A, HS2ST1, AMMECR1L, RPN1, VEZT, CSGALNACT1, RIGI, ZNF528, ZNF230, GIMAP2,
MAF, PKHD1, KCTD9, PRMT9, HAUS4, C2orf72, BACE1, FAM111B, SEC23IP, ACVR1B, PTCH1, EPB41, NCOA7, HSPA13, SCFD2, CYRIA, TAFA2, POLR1F, ITIH5, SGIP1, ALDH3B2, PABIR2, PDE12, SREK1, TPM3,
SNRNP70, CEP44, ATP5MC3, DNAJB7, HTR3B, EPHA10, MED17, PKM, DUSP1, SMAD1, FAM124A, H2AZ1, ZNF143, JADE3, HNMT, VPS13B, PBDC1, ANP32E, CDK13, HTRA4, CDYL, PPP1R1A, NHLRC3, CCNL2, BTN3A1,
TRIM10, TTK, AGTR2, LSM14A, THY1, SMIM12, FERMT2, RRM1, CAPN7, ACTBL2, UHRF1, G2E3, USP33, TTC31, MAGEA4, MBNL3, IL1RAPL2, FLYWCH1, GUF1, GAS7, SREBF1, SRSF8, THUMPD3, RBMS3, GP2,
PDGFRL, TMEM267, PARVG, KCNAB1, LGALSL, ADCY5, PASD1, POC5, SPOP, LRP2, KHDC4, ARHGAP19, SVIP, ZNF681, ZNF45, NOL3, MEF2C, RIOK3, CRBN, FOXR2, BMP7, HSF5, C2orf69, TMEM131, ZNF516,
LRRC75B, FANCA, PLPP6, RETREG3, ECT2, MSL1, ENSA, ZNF845, NEK1, CDK2, TP53INP1, PPP3R2, PVR, FAM177A1, TRAK2, TRIM7, ZNF10, SMARCA1, RNLS, CWH43, TENT5A, NIPAL4, AP3M1, SLC6A15, ACVR1C,
RIOX2, SLC5A12, AGL, CYP1B1, ZBTB1, LCE4A, FIGN, HLA-DPB1, MIB1, ZFYVE19, PEX3, ZIC5, TMF1, CDC73, ISL1, DMTN, IGSF9, SLC7A6, SRSF6, ANKRD44, HMGCLL1, CTSC, DNM3, POGLUT1, ZNF649,
PPP1R3D, KCNC1, CASP7, RFX3, MAGEA3, MAGEA6, PTPRO, TRIL, ERMN, RXFP2, CYP4V2, PSMA5, GIMAP6, GATA6, MICAL3, KCND1, ITPRID1, LDLR, ABITRAM, TP63, SLC3A1, MYNN, TSHZ1, UBASH3B, DYRK2,
SORD, RNF141, C18orf54, APPL1, BTN2A2, ZNF146, SLC31A2, FKTN, ANKRD17, SIX6, UNC80, CANX, WDR89, TRPM3, HSDL2, TFDP2, CD8A, LOC100533997, GLI3, DTWD1, PCLO, EDNRB, NTM, CD28, VHL,
ITSN2, ERO1B, SLC6A14, PTPN12, CRY1, BMS1, ELAVL1, GARIN6, SLC26A2, ARHGEF26, ZNF30, SLC26A5, GIMAP1, WDR5B, EPG5, MAGEA5P, SLC2A12, CHURC1, RPS27, MAPK9, LOX, CALB1, FAM89A, ZNF14, MAML2,
RBM3, ALDH1B1, ORAI2, HPSE, TRAF5, DEFB107A, TRIP4, PTPN7, CNOT1, TOMM22, ECPAS, ANKUB1, LRCH2, DDX6, MPP3, OMD, FAM216B, LUC7L3, MEX3C, KLHL24, SMO, DEFB107B
